# intermediate stratum of Str

Organism: Mus musculus
Source: Enrichr library Allen Brain Atlas
Set type: genes expressed above or below the brain average in a brain structure
Resource: http://www.brain-map.org/

Up-regulated or higher (301):
Abi2, Ablim2, Actl6b, Actn1, Actr3, Acvr1c, Acvrl1, Acy1, Adcy5, Adora2a, Aff3, Akap1, Anks1b, Ap1ar, Ap1s1, Arf3, Arg2, Arhgap19, Arhgef9, Arl4d, Arpp19, Arpp21, Asphd2, Atp2b1, ATP5J2-PTCD1,
B3gnt2, Baiap2, Bbs2, Bcl11b, Bcr, C2cd2l, C3ORF70, C7ORF62, Ca11, Ca12, Hpca, Cacna1h, Cacna2d3, Cacnb1, Cacnb2, Cacng4, Calb1, Cbr3, Ccm2, Ccng2, Cd4, Cdc42ep3, Cdhr3, Cdk19, Cebpd,
Chmp1b, Chrm4, Chst11, Chst15, Clip4, Cnot7, Cnr1, Cnst, Coch, Cpne5, Cpsf3, Crybg3, Ctnna1, Cuzd1, Cyld, D5Ertd579e, Dach1, Dgat2, Dgkb, Dgkh, Dgki, Dhx32, Dlgap2, Dlgap3, Dlx6,
Dock4, Dolpp1, Dpy19l3, Drd1, Drd2, E2f3, Ece1, Egr3, Egr4, Elmod1, Eml5, Erlin1, Fam110b, Fam111a, Fam171a1, Fat3, Fbxl16, Fgf14, Flrt3, Foxo1, Frmd8, Gabra4, Gabrd, Galnt13, Gcnt2,
Gnal, Gnb5, Gng7, Gpr146, Gpr155, Gpr158, Gpr6, Gpr83, Gpr88, Gprin3, Gripap1, Grm3, Gsg1l, Gucy1a1, H1f2, Htr1b, Id4, Inf2, Ippk, Itga5, Itga9, Itgb1bp1, Itpr1, Ivns1abp, Kazn,
Kcna4, Kcnab1, Kcnip2, Kcnj2, Kcnj4, Kcnk2, Kcnq5, Kcnt1, Kdm3a, KIAA1211L, KIAA1324, KIAA1377, KIAA1462, Klf9, Klhl2, Kremen1, Lingo3, Lmo7, Lpl, Lrrk2, Man1a, Mbnl2, Lpcat4, Mchr1, Me2,
Meis2, MGC50722, Mme, Mn1, Mrtfb, Myh10, Myo1b, Nanos1, Necab2, Neto1, Ngef, Nrg2, Ntrk1, Nup93, OR11L1, Or8i2, Osbpl8, Otof, Otulinl, P4ha1, Pard3, Pbx3, Pcdhga10, Pcp4, Pde10a,
Pde7b, Pdp1, Pdpk1, Pdyn, Penk, Phactr1, Phyhip, Pigw, Pik3c2b, Plcb1, Plcl2, Plekha5, Pmepa1, Pou3f4, Ppp1ca, Ppp1r16b, Ppp1r1b, Ppp1r2, Ppp1r7, Ppp1r9a, Ppp2r2a, Ppp2r5d, Ppp3ca, Ppp4r4, Prkar2b,
Prkcb, Prkch, Cap1, Ptpn5, Pttg1ip, Rarb, Rasd2, Rasgef1a, Rasgef1b, Rasgrp2, Rbfox1, Rcn1, Reln, Rem2, Rgs2, Rgs20, Rgs4, Rgs7bp, Rgs8, Rgs9, Rhobtb2, Ric8b, Robo2, Rps6ka4, Rps6ka5,
Rragd, Rundc1, Ryr1, S100pbp, Scn4b, Scrn1, Scube3, Sema5b, Serpina9, Serpine2, Sertad4, Sesn3, Sh2d5, Sh3gl3, Sh3rf2, Shb, Slc10a2, Slc17a8, Slc25a27, Slc2a13, Slc35d3, Slc41a1, Slc4a4, Slc6a16, Slc6a6,
Slk, Smad4, Smarcd3, Smg5, Smpd3, Sorbs1, Sorcs2, Sowaha, Sox8, Spata2l, Speg, Spock3, Spred1, Spry2, Srgap1, Srm, St8sia3, Stk26, Strn, Sumo3, Sun2, Syt14, Sytl5, Tac1, Tacr1,
Tbc1d8, Tent2, Tesc, Thsd7a, Tiam2, Tle1, Tle4, Tlnrd1, Tmem88, Tmod1, Tnfrsf8, Tomm70a, Tpst1, Traip, Tsen34, Unc79, Usp28, Usp3, Wnt2, Ypel2, Zan, Zdhhc14, Zfp385b, Zfyve28, ZNF180,
Zswim6

Down-regulated or lower (300):
Edem1 Slc27a4 Cisd2 Cept1 Hcrtr1 Ttll5 Pak4 Nynrin C17ORF74 Slc38a4 Pdgfd Slc13a3 C16ORF52 Taf13 Pik3ap1 Pstk Flnb Itga6 Tle6 Folr2 Slc29a4 Syt13 Atp13a2 Mastl Slc38a1
Pak1 Ccne2 Oprl1 Ccl17 Cmtm4 Mtss1 Rc3h1 C2ORF72 Tnfrsf12a C17ORF80 Nkrf Tead1 Prkn Pam16 Dtx1 Nr2e3 Scand1 Utp3 Slc36a4 Arhgap12 Sfn Lhx5 Aldob Vegfb Efemp2
Stat1 Ctf1 Exog Tyk2 Hdac7 Bcl7b Pnpla3 Cebpg Stmn2 SULT1C3 Ddx55 Map2k3 Mccc1 Tcea3 Kifc3 Prkra Whamm Srprb Gtf3c2 Lrig1 Kcne4 Btd Creb3l1 Prss42 Rchy1
Ghsr Cyp2e1 Kat5 Fzd8 Stat3 Snap91 Gjb6 Pou2af3 Ccdc136 Tmem145 Smyd2 Ghr Ubl4a Ints8 Zc3hav1 Ndor1 Pkd2l1 Slc17a6 Suox Dgcr2 Bend6 Cdr2l Fam89b Crat Gys1
Ift81 Slc6a11 Sec24b Dennd1b Usp8 Btbd3 C21ORF62 Zbtb7b Slc23a3 Flt3 C16ORF13 Cds2 Barx2 TAZ Ephb3 Hoxb6 Ano10 Siglece Ankrd9 Maged2 Aqp9 Coq7 Yars1 Adcy8 Xcl1
Chst8 Hectd2 Cbln4 Scarb1 Prune2 Naaladl2 Syt4 Mark4 Galnt1 Tspan17 Wdr77 Susd4 Slbp Cetn3 Traf5 Grik1 Disp2 Stxbp1 Slc39a9 Dennd4b Tspan4 Cdc7 Rpusd4 Tmed4 Rhpn1
Jag2 ZNF790 Sncg Trim66 Col15a1 Ankrd13d Cbln2 Tspan6 Tulp4 Ttc38 Lsamp Aaas Atg7 Csdc2 Myc Klhl34 C1ql2 Rere Yeats2 Lyrm1 Mmaa Slc35b2 Lgals3bp Plcd1 Tmem106c
Tubd1 Aifm3 Vwa5b2 C22ORF23 Tonsl Trmu Rwdd2a Agrn Sprr1a Hck Prkar2a Ret Itih3 Slc61a1 Trmt11 Pilra Clybl Tpra1 Pofut2 Prmt7 Riok1 Casp9 Scnn1g Zbtb41 Faim2
Bex3 C14ORF166 Wnt4 Clasp1 Spr Sass6 Pdk3 Rbm38 Crlf2 Tie1 Igdcc4 C17ORF53 Zbtb24 Lztfl1 Sfrp2 Htra2 Slc1a6 Eif3f Pals1 Suds3 Letmd1 Ppih Apc2 Sema4g Mlc1
Ssbp1 Laptm4a Calb2 Hdhd2 Morf4l1 Slc20a1 Col9a1 Eml3 Col16a1 Ssh1 Emb Cstb Ensa Atpaf2 Vars1 Fundc1 Tmx1 G6pc3 Vamp1 Vsig10 Tpcn2 Adam11 Arid5b Tspan8 Ypel4
Lig3 Pip5kl1 Adcyap1 Snrnp35 Pla2g7 Tymp Auh Pcbp4 Gpr137 Podxl2 Nsun4 Cep120 Szt2 Vps18 Pparg Tshz2 Ubxn4 Mast1 Il17rc Slc2a4 Ctif Slc6a9 Hdac6 Dtd1 Mfsd6
Atp13a4 C15ORF27 NAT6 Nrbp1 Tcea2 Myb Zbtb40 Relb Plcxd2 Eif1b Camk2d Tbkbp1 Cars1 Plg Kndc1 Pgap4 Ttc4 Akr7a5 Carmil3 Idua Kcnip1 Optn Pax9 Zfp24 Hjurp
